# Phospholipid Measurement

Organism: Homo sapiens
Source: Harmonizome dataset DisGeNET Gene-Phenotype Associations
Set type: phenotype
Association: gene-phenotype associations curated from genetic association studies
Measurement: genetic association by data aggregation from genome-wide association and other genetic association studies

Genes (50):
- ILKAP (ILK associated serine/threonine phosphatase)
- LIPG (lipase G, endothelial type)
- TMEM229B (transmembrane protein 229B)
- ABHD3 (abhydrolase domain containing 3, phospholipase)
- FGF12 (fibroblast growth factor 12)
- CAMTA1 (calmodulin binding transcription activator 1)
- PPT2 (palmitoyl-protein thioesterase 2)
- ZNF512 (zinc finger protein 512)
- AGPAT3 (1-acylglycerol-3-phosphate O-acyltransferase 3)
- DAGLA (diacylglycerol lipase alpha)
- PDE1C (phosphodiesterase 1C)
- TMEM258 (transmembrane protein 258)
- ALG14 (ALG14 UDP-N-acetylglucosaminyltransferase subunit)
- DLG2 (discs large MAGUK scaffold protein 2)
- PKD2L1 (polycystin 2 like 1, transient receptor potential cation channel)
- FADS2 (fatty acid desaturase 2)
- LPGAT1 (lysophosphatidylglycerol acyltransferase 1)
- PDXDC1 (pyridoxal dependent decarboxylase domain containing 1)
- NTAN1 (N-terminal asparagine amidase)
- ITGA9 (integrin subunit alpha 9)
- FTH1 (ferritin heavy chain 1)
- TLCD4-RWDD3 (TLCD4-RWDD3 readthrough)
- ELOVL2 (ELOVL fatty acid elongase 2)
- RUNX1 (RUNX family transcription factor 1)
- MYRF (myelin regulatory factor)
- SKA1 (spindle and kinetochore associated complex subunit 1)
- SYT9 (synaptotagmin 9)
- PIGT (phosphatidylinositol glycan anchor biosynthesis class T)
- RBFOX1 (RNA binding fox-1 homolog 1)
- BEST1 (bestrophin 1)
- FADS3 (fatty acid desaturase 3)
- GCKR (glucokinase regulator)
- ANGPTL4 (angiopoietin like 4)
- HIF1AN (hypoxia inducible factor 1 subunit alpha inhibitor)
- AGPAT1 (1-acylglycerol-3-phosphate O-acyltransferase 1)
- MYO5B (myosin VB)
- IL5RA (interleukin 5 receptor subunit alpha)
- SHISA9 (shisa family member 9)
- FEN1 (flap structure-specific endonuclease 1)
- FADS1 (fatty acid desaturase 1)
- TNXB (tenascin XB)
- CNN3 (calponin 3)
- MYO3B (myosin IIIB)
- ALDH1A2 (aldehyde dehydrogenase 1 family member A2)
- ZNF600 (zinc finger protein 600)
- PNLIPRP2 (pancreatic lipase related protein 2 (gene/pseudogene))
- STIM2 (stromal interaction molecule 2)
- SYCP2L (synaptonemal complex protein 2 like)
- RAB3IL1 (RAB3A interacting protein like 1)
- ZPR1 (ZPR1 zinc finger)

Link: https://www.disgenet.org/browser/0/1/0/C0202177
